Organism: Drosophila melanogaster
Source: FlyBase phenotype annotations (phenotypic class, or the anatomical structure affected)

Genes whose perturbation gives this phenotype (1):
- sha (shavenoid): sha<VAI51> (dorsal & wing hair, supernumerary) PMID:16322503; sha<FK2871> (dorsal & wing hair) PMID:16322503; sha<VB13> (dorsal & wing hair) PMID:16322503; 1 more

Phenotype: 3rd posterior cell
